Organism: Homo sapiens
Source: miEAA, miRWalk GO mature

microRNAs (4):
hsa-miR-26b-5p, hsa-miR-320a-3p, hsa-miR-155-5p, hsa-miR-93-3p

microRNA set: GO0045409 negative regulation of interleukin 6 biosynthetic process
